Gene list: positive regulation of neurogenesis
Species: Homo sapiens
Database: Harmonizome dataset GO Biological Process Annotations 2015
Description: Any process that activates or increases the frequency, rate or extent of neurogenesis, the origin and formation of neurons. (Gene Ontology, GO_0050769)
Link: http://amigo.geneontology.org/amigo/term/GO:0050769
Set type: biological process

Genes (298):
ABL2, ACSL6, ACTR3, ADCYAP1, ADRA2B, ADRA2C, AMIGO1, ANAPC2, ANKRD1, APOE, ARHGAP35, ARHGDIA, ARSB, ASCL1, ASPA, ASPM, ATF1, ATOH1, ATP8A2, AVIL, BCL2, BCL6, BDNF, BEND6, BIN1,
BMP2, BMP4, BMP5, BMP6, BMP7, BMPR2, BRINP1, BRINP2, BRINP3, CAMK1, CAMK1D, CAMK2B, CAPRIN1, CAPRIN2, CBFA2T2, CDC50A, CDH4, CDKL3, CDKL5, CDON, CLCF1, CNR1, CNTN1, COBL, CPEB3,
CRP, CRX, CTNNB1, CUL7, CUX1, CUX2, CXCL12, CXCR4, CYB5D2, DAB1, DAB2IP, DCC, DCT, DICER1, DISC1, DIXDC1, DMRTA2, DNMT3B, DPYSL3, DRD2, DSCAM, DUOXA1, DVL1, ECT2, ELL3,
ENC1, EPHA3, EPHA4, EPHB2, EPO, ETV5, FBXW8, FES, FEZ1, FEZF1, FEZF2, FGFR1, FIG4, FKBP1B, FN1, FOXA1, FOXA2, FYN, FZD3, GDF5, GDF6, GDF7, GDPD5, GFAP, GLI2,
GLI3, GOLGA4, GPER1, GPRASP3, GPRC5B, GRM5, GSK3B, GSX2, HAP1, HDAC2, HES1, HEYL, HGF, HIF1A, HMG20B, HOXD3, ID2, IFNG, IL1RAPL1, IL2, IL6, IL6ST, ILK, IRX3, ISLR2,
IST1, ITGA3, ITGB1, ITPKA, KATNB1, KCTD11, KIDINS220, KIT, LIF, LIG4, LIMK1, LIN28A, LPAR1, LPAR3, LRP8, LTA, LTK, LYN, MACF1, MAGI2, MAN2A1, MAP1B, MAPK8IP3, MAPT, MARK2,
MEF2C, MEGF8, METRN, MMD, MMD2, MOB2, NAP1L2, NCOA1, NDEL1, NDNF, NDRG4, NEFL, NEGR1, NEURL1, NEUROD1, NEUROD2, NEUROG1, NEUROG2, NEUROG3, NGF, NGFR, NKX2-2, NKX2-5, NKX6-1, NKX6-2,
NLGN1, NOTCH1, NPTN, NRCAM, NRP1, NSMF, NTF3, NTN1, NTRK1, NTRK2, NTRK3, NUMB, NUMBL, OBSL1, OLIG2, OPRM1, OTP, PACSIN1, PAFAH1B1, PAK3, PALM, PAX6, PHOX2B, PLAG1, PLK5,
PLXNB1, PLXNB2, PPARG, PRKCH, PRKCI, PRKD1, PROX1, PRPF19, PSEN1, PTK2B, PTK6, PTK7, PTPRD, RAB11A, RAP1A, RAPGEF1, RAPGEF2, RARA, RARB, RELA, RELN, RET, RGS14, RGS6, RHOA,
RND2, RNF112, ROBO1, ROBO2, SALL1, SCARF1, SCN1B, SEMA3A, SEMA4D, SEMA5A, SEMA7A, SERPINE2, SERPINF1, SETX, SEZ6, SHANK1, SHANK3, SHH, SHOX2, SKIL, SLIT2, SMAD1, SMARCD3, SMO, SNW1,
SNX3, SOX10, SOX11, SOX2, SOX8, SPAG9, SPEN, SPHK1, SRF, SRGAP2C, SS18L1, STAR, STK11, STK25, STMN2, TCF12, TCF3, TCF4, TENM3, TENM4, TGIF1, TIAM1, TIMP2, TLE6, TLR2,
TNFRSF12A, TP73, TRIM32, TRIM67, TRPV2, TSPO, TWF2, UBE2V2, VEGFA, VEGFC, VLDLR, VWC2, VWC2L, WNT3, WNT3A, WNT5A, XRCC2, XRCC4, XRCC5, XRCC6, ZEB1, ZNF335, ZNF488
